# cytotoxic T cell differentiation

Organism: Xenopus tropicalis
Source: Gene Ontology annotations
Aspect: biological process
Evidence codes: IBA biological aspect of ancestor

The process in which a relatively unspecialized T cell acquires specialized features of a cytotoxic T cell.

Genes annotated directly (1):
- LOC100489117: involved in, IBA

Identifier: GO:0045065
Synonyms: cytotoxic T lymphocyte selection; cytotoxic T-cell selection; cytotoxic T-lymphocyte selection
Parent terms: is a T cell differentiation
